# PMC6097464-mmc1.docx-21-ACVR2A ACVR2A

Organism: Homo sapiens
Source: Enrichr library Rummagene kinases
Set type: gene sets mined from supplementary tables of open-access papers
Resource: https://rummagene.com/

Genes (28):
ACVR1B, AMER1, APC, BRAF, CASP8, CDC27, CTNNB1, EDNRB, FBXW7, FZD3, GPC6, KRAS, MAP7, MIER3, MSH3, MSH6, MYO1B, NRAS, PIK3CA, PTPN12, SMAD2, SMAD4, SOX9, TCERG1, TCF7L2,
TGFBR2, TP53, TTN

Study: PMC6097464
